Organism: Rattus norvegicus
Source: Gene Ontology annotations
Aspect: biological process
Evidence codes: IDA direct assay; IMP mutant phenotype; ISO sequence orthology

Genes annotated directly (4):
- Ncoa2 (nuclear receptor coactivator 2): involved in, IMP PMID:12089347
- Oxt (oxytocin/neurophysin I prepropeptide): involved in, IDA PMID:11264328
- Thra (thyroid hormone receptor alpha): acts upstream of or within, ISO
- Ncoa1 (nuclear receptor coactivator 1): involved in, IMP PMID:16769066

GO term: positive regulation of female receptivity
Any process that activates or increases the receptiveness of a female to male advances.
Identifier: GO:0045925
Synonyms: up regulation of female receptivity; up-regulation of female receptivity; upregulation of female receptivity
Parent terms: is a regulation of female receptivity
